Organism: Homo sapiens
Source: Harmonizome dataset HMDB Metabolites of Enzymes
Set type: metabolite
Association: protein-metabolite associations by manual literature curation
Measurement: association by literature curation

Genes (34):
APOC3, LIPE, SLC27A1, CPT2, PLB1, CEL, MOGAT2, APOA4, APOA1, DGAT1, CPT1A, MGLL, LPL, CES1, MOGAT3, DGAT2, PNLIPRP1, LIPG, PNLIPRP2, LIPF, APOE, P4HB, CPT1B, MOGAT1, LIPA,
PNPLA3, CETP, PNLIP, LIPC, APOB, MTTP, CD36, APOA5, PNPLA4

Set: TG(15:0/20:3(5Z,8Z,11Z)/20:4(5Z,8Z,11Z,14Z))
Link: http://www.hmdb.ca/metabolites/HMDB43326
